CHD4
Homo sapiens, miEAA, TransmiR Transcription factors precursor

microRNAs (6):
- hsa-mir-6836
- hsa-mir-5692a-2
- hsa-mir-7-3
- hsa-mir-548s
- hsa-mir-6874
- hsa-mir-4485
